Organism: Homo sapiens
Source: Enrichr library HMDB Metabolites
Set type: enzymes and proteins linked to a metabolite
Resource: http://www.hmdb.ca/downloads

Genes (57):
AADAT, AASS, ABAT, AGXT2, ALDH18A1, ALDH4A1, ASNS, AZIN2, BCAT1, BCAT2, CAD, CTPS1, CTPS2, DNPEP, EARS2, EPRS1, FOLH1, FPGS, FTCD, GAD1, GAD2, GCLC, GFPT1, GFPT2, GGCX,
GGT1, GGT5, GGT6, GGT7, GLS, GLUD1, GLUD2, GLUL, GMPS, GOT1, GOT2, GPT, GPT2, GRIK2, GRIN1, GRIN2B, GRIN3B, GRM1, GRM4, GRM7, GRM8, GSR, GSS, NADSYN1, NAGS,
OAT, OPLAH, PPAT, PSAT1, SLC1A1, SLC25A18, TAT

Gene set: L-Glutamic acid (HMDB00148)
